RASL10A (Homo sapiens): relations recorded in MSigDB transcription factor motif sets

RASL10A has its expression controlled by MAZ; REPIN1; SP1.